LINC01850
Homo sapiens, Enrichr library lncHUB lncRNA Co-Expression

Set type: genes whose expression correlates most with the named gene across public RNA-seq samples
Resource: https://amp.pharm.mssm.edu/lnchub/

Genes (100):
RBMXL3 FAM124B DCAF4L1 HIC2 TSPY10 ZNF534 TCL1A NR6A1 POU5F1B UNG MYBL2 OR7E24 C19orf85 TSPY4 ZNF99 REDIC1 ANHX RBMXL2 HERC5 IGSF5 DAZL OR51I1 MAGEB1 DMRT1 POU5F1
LUZP4 TSPY2 WDHD1 VRTN PIM2 HELLS NANOS3 IL12B UTF1 OOEP DDX4 NSMAF GIP WDR62 SALL4 MSH2 TSPY8 TENT5B TBPL2 PIWIL2 C13orf42 SPATA22 ZFP42 ZNF705B TUBB8
SPMIP9 ZNF676 TPTE VENTX PIF1 KHDC3L PRR23A TRIML2 ASIC3 AKAP3 USP6 GPHA2 CLEC4D PHC1 GDPD4 ERVW-1 ZBTB39 CPEB1 NANOGP8 HDGFL1 PHTF2 ZAN HYAL4 ZNF705D KLRG2
ZNF492 ZNF716 TCL1B IQCF5 RNF17 RFWD3 TDRD10 DCAF4L2 DPPA5 ERCC6L NLRP9 BEND3 TSPY3 TSPY1 DDX43 NANOG AEN MKRN1 SOCS4 L1TD1 SLC2A14 SLC66A3 RPL10L IQCF1 REC114
